Organism: Mus musculus
Source: Alliance of Genome Resources disease annotations
Evidence codes: IEA electronic annotation

Associated genes (1):
- Cfap53 (cilia and flagella associated protein 53): implicated via orthology, IEA based on CFAP53 (Hsa)

Disease: visceral heterotaxy 6
A visceral heterotaxy that is has material basis in homozygous mutation in the CCDC11 gene (CFAP53) on chromosome 18q21.
Identifier: DOID:0051020
Synonyms: HTX6; Visceral Heterotaxy 6, Autosomal
Parent terms: is a autosomal recessive disease; is a Visceroatrial Heterotaxy, Autosomal Recessive
